positive regulation of macrophage activation
Homo sapiens, miEAA, miRPathDB GO Biological process mature

microRNAs (1):
- hsa-miR-487b-3p
